# EXEMESTANE

Organism: Homo sapiens
Source: Probes & Drugs

Targets (9):
- ABCB11 (ATP binding cassette subfamily B member 11): cellular pActivity 4.05
- AR (androgen receptor): biochemical pActivity 5.3
- CYP19A1 (cytochrome P450 family 19 subfamily A member 1): inhibitor; biochemical pActivity 7.5; cellular pActivity 6.05; drug target
- HTR2A (5-hydroxytryptamine receptor 2A): biochemical pActivity 5.16
- HTR2B (5-hydroxytryptamine receptor 2B): cellular pActivity 4.44
- NR3C1 (nuclear receptor subfamily 3 group C member 1): biochemical pActivity 5.17
- OPRK1 (opioid receptor kappa 1): biochemical pActivity 5.62
- PGR (progesterone receptor): biochemical pActivity 4.53
- TGR: biochemical pActivity 4.4
